Conjunctival dermolipoma
Homo sapiens, Human Phenotype Ontology gene annotations

A conjuctival lesion composed of adipose tissue and dense connective tissue. Such choristomas of dermal elements are normally found at the outer canthus, and have a gelatinous appearance. Classically, there is an indistinct posterior border (with the lesion frequently extending into the orbit) and a well-demarcated anterior border several millimeters posterior to the limbus.

Identifier: HP:0500070
Parent terms: is a Abnormal conjunctiva morphology

Genes with this phenotype in their diseases (1):
- PITX2 (paired like homeodomain 2): ring dermoid of cornea (OMIM:180550)
